GO term: distal portion of axoneme
Species: Macaca mulatta
Database: Gene Ontology annotations
Description: The portion of the axoneme that is close to the tip of the cilium.
Identifier: GO:0120135
Synonyms: distal part of axoneme
Parent terms: is a cellular anatomical structure; part of axoneme
Aspect: cellular component
Evidence codes: IEA electronic annotation

Genes annotated directly (1):
- DNAH9 (dynein axonemal heavy chain 9): located in, IEA
